notochord morphogenesis
Danio rerio, ZFIN single-gene phenotypes, by affected structure or process

The process in which the anatomical structures of the notochord are generated and organized. The notochord is a mesoderm-derived structure located ventral of the developing nerve cord. In vertebrates, the notochord serves as a core around which other mesodermal cells form the vertebrae. In the most primitive chordates, which lack vertebrae, the notochord persists as a substitute for a vertebral column.

Identifier: GO:0048570
Parent terms: is a embryonic organ morphogenesis; part of notochord development
Child terms with annotated genes: notochord formation (11); convergent extension involved in notochord morphogenesis (3)
Aspect: biological process

Genes whose perturbation gives this phenotype (13):
- atp6v0ca (ATPase H+ transporting V0 subunit ca): (decreased process quality) atp6v0ca<hi1207Tg/hi1207Tg> ZDB-PUB-130322-23
- atp6v1e1b (ATPase H+ transporting V1 subunit E1b): (decreased process quality) atp6v1e1b<hi577aTg/hi577aTg> ZDB-PUB-130322-23
- atp6v1f (ATPase H+ transporting V1 subunit F): (decreased process quality) atp6v1f<hi1988Tg/hi1988Tg> ZDB-PUB-130322-23
- gon4lb (gon-4 like b): (decreased process quality) gon4lb<vu66/vu66> ZDB-PUB-180405-9
- gpc4 (glypican 4): (disrupted) gpc4<fr6/fr6> ZDB-PUB-110603-16; (disrupted) gpc4<fr6/+>; c161Tg ZDB-PUB-110603-16
- lama1 (laminin subunit alpha 1): (disrupted) lama1<m190/m190> (AB) ZDB-PUB-051207-18
- lamb1a (laminin subunit beta 1a): (disrupted) lamb1a<m189/m189> (AB) ZDB-PUB-051207-18
- lamc1 (laminin subunit gamma 1): (disrupted) lamc1<m466/m466> (AB) ZDB-PUB-051207-18
- tll1 (tolloid-like 1): (disrupted) tll1<tc263a/+>; c161Tg ZDB-PUB-110603-16; (disrupted) tll1<tc263a/tc263a> ZDB-PUB-110603-16
- vps11 (VPS11 core subunit of CORVET and HOPS complexes): (decreased process quality) vps11<wsu1/wsu1> ZDB-PUB-130322-23
- vps18 (VPS18 core subunit of CORVET and HOPS complexes): (decreased process quality) vps18<hi2499aTg/hi2499aTg> ZDB-PUB-130322-23
- wnt11f2 (wnt 11, family member 2): (disrupted) wnt11f2<tx226/tx226> ZDB-PUB-030408-5
- wnt5b (wingless-type MMTV integration site family, member 5b): (disrupted) wnt5b<ta98/ta98> ZDB-PUB-030408-5

Further genes annotated to more specific terms (10):
col8a1a, dharma, doc, fbn3, lurap1, noto, pacsin3, ptk7a, socs4, tbxta
